Organism: Sus scrofa
Source: Gene Ontology annotations
Aspect: molecular function
Evidence codes: IEA electronic annotation

Genes annotated directly: enables, IEA (4):
BMP2, GTF2F1, ITGA1, PTPA

Further genes annotated to more specific terms (17):
- AMBRA1 (autophagy and beclin 1 regulator 1)
- B3GAT3 (beta-1,3-glucuronyltransferase 3)
- GNA12 (G protein subunit alpha 12)
- IGFBP3 (insulin like growth factor binding protein 3)
- PHACTR4
- PPP1R15A
- PPP2R5A
- PPP2R5B
- PPP2R5C
- PPP2R5D
- PPP4R3A
- PPP4R3B
- PPP4R3C
- SLC39A10 (solute carrier family 39 member 10)
- TIPRL (TOR signaling pathway regulator)
- VCAN (versican)
- VRK3 (VRK serine/threonine kinase 3)

GO term: phosphatase activator activity
Binds to and increases the activity of a phosphatase.
Identifier: GO:0019211
Parent terms: is a enzyme activator activity; is a phosphatase regulator activity
Child terms with annotated genes: protein phosphatase activator activity (18)
